microRNA set: leukocyte chemotaxis
Species: Homo sapiens
Database: miEAA, miRPathDB GO Biological process mature

microRNAs (5):
- hsa-miR-126-3p
- hsa-miR-146a-5p
- hsa-miR-199a-5p
- hsa-miR-26b-5p
- hsa-miR-451a
